Organism: Mus musculus
Source: Mouse Genome Informatics, Mammalian Phenotype annotations of single-gene genotypes

Genes whose perturbation gives this phenotype (8):
- Drc4 (dynein regulatory complex subunit 4): Gas8<Gt(CH0760)Wtsi>/Gas8<Gt(CH0760)Wtsi> PMID:27472056
- Odad3 (outer dynein arm docking complex subunit 3): Odad3<tm1b(EUCOMM)Hmgu>/Odad3<tm1b(EUCOMM)Hmgu> PMID:31383820
- Drc1 (dynein regulatory complex subunit 1): Drc1<b2b1654Clo>/Drc1<b2b1654Clo>
- Foxh1 (forkhead box H1): Foxh1<b2b2662Clo>/Foxh1<b2b2662Clo>
- Tmem67 (transmembrane protein 67): Tmem67<b2b1291.1Clo>/Tmem67<b2b1291.1Clo>
- Dnah5 (dynein, axonemal, heavy chain 5): Dnah5<b2b002Clo>/Dnah5<b2b002Clo>
- b2b1291Clo: b2b1291Clo/b2b1291Clo
- Dnah11 (dynein, axonemal, heavy chain 11): Dnah11<b2b1289Clo>/Dnah11<b2b1289Clo>

Phenotype: situs inversus with levocardia
situs inversus of thoracic and abdominal viscera with the heart remaining normally situated on the left; usually associated with congenital cardiac abnormalities such as transposition of the great vessels and/or spleen defects including asplenia or polysplenia
Identifier: MP:0011253
Parent terms: is a situs inversus
